Organism: Saccharomyces cerevisiae S288C
Source: Gene Ontology annotations
Aspect: biological process
Evidence codes: IGI genetic interaction; IMP mutant phenotype

Genes annotated directly (2):
- PPQ1 (protein-serine/threonine phosphatase): involved in, IMP PMID:24309106
- AKR1 (palmitoyltransferase AKR1): involved in, IGI with GPA1 PMID:8524293; IMP PMID:8649369

GO term: negative regulation of pheromone response MAPK cascade
Any process that stops, prevents or reduces the frequency, rate or extent of a pheromone response MAPK cascade.
Identifier: GO:0180040
Parent terms: is a negative regulation of MAPK cascade; is a regulation of pheromone response MAPK cascade
Regulates: negatively regulates pheromone response MAPK cascade
